10-formyltetrahydrofolate catabolic process
Rattus norvegicus, Gene Ontology annotations

The chemical reactions and pathways resulting in the breakdown of 10-formyltetrahydrofolate, the formylated derivative of tetrahydrofolate.

Identifier: GO:0009258
Synonyms: 10-formyl-THF catabolic process; 10-formyl-THF catabolism; 10-formyltetrahydrofolate breakdown; 10-formyltetrahydrofolate catabolism; 10-formyltetrahydrofolate degradation
Parent terms: is a 10-formyltetrahydrofolate metabolic process; is a folic acid-containing compound catabolic process; is a dicarboxylic acid catabolic process
Aspect: biological process
Evidence codes: IBA biological aspect of ancestor; IDA direct assay; IEA electronic annotation; IMP mutant phenotype; ISO sequence orthology

Genes annotated directly (3):
- Aldh1l1 (aldehyde dehydrogenase 1 family, member L1): involved in, IMP PMID:10585460; IDA PMID:1848231; IEA; IBA; 1 more
- Aldh1l2 (aldehyde dehydrogenase 1 family, member L2): involved in, IEA; IBA; ISO
- Aasdhppt (aminoadipate-semialdehyde dehydrogenase-phosphopantetheinyl transferase): acts upstream of positive effect, ISO
